Gene list: GOBP_PHOSPHOLIPID_METABOLIC_PROCESS
Species: Mus musculus
Database: MSigDB 2026.2.Mm, GO biological process
Description: phospholipid metabolic process
Exact source: GO:0006644

Members (379):
Abca2, Abca3, Abca8a, Abca8b, Abhd12, Abhd12b, Abhd16a, Abhd16b, Abhd3, Abhd4, Abhd5, Abhd6, Abhd8, Acat2, Acp6, Acsl3, Acsl5, Acsl6, Adgrf5, Agap2, Agpat1, Agpat2, Agpat3, Agpat4, Agpat5,
Ajuba, Alox15, Alox8, Angptl3, Apoa1, Apoa2, Apoa4, Apoc1, Apoc2, Arf1, Arv1, Asah1, Aspg, Atg14, Atm, Becn1, Bloc1s6, Bpnt1, Bpnt2, Bscl2, Capn2, Cdipt, Cds1, Cds2, Cept1,
Cers1, Cers4, Cers5, Cert1, Chka, Chkb, Chp1, Chpt1, Chrm5, Cln3, Cln8, Crls1, Cwh43, Cyp2w1, Dbi, Ddhd1, Degs1, Degs1l, Dgka, Dgkb, Dgkd, Dgke, Dgkg, Dgkh, Dgki,
Dgkk, Dgkq, Dgkz, Dhdds, Dhrs7b, Dhrsx, Dnajc19, Dolk, Dpm1, Dpm2, Dpm3, Efr3b, Enpp2, Enpp7, Erbb4, Etnk1, Etnk2, Etnppl, Fabp1, Fabp3, Fabp5, Far1, Fdft1, Fdps, Fgf7,
Fig4, Fitm1, Flvcr1, Galr2, Gata6, Gde1, Gdpd1, Gdpd2, Gdpd3, Ggps1, Gm6993, Gnb3, Gnpat, Gpaa1, Gpam, Gpat2, Gpat3, Gpat4, Gpcpd1, Grpel2, Gusb, Hadha, Hdhd5, Hexb, Hmgcr,
Hmgcs1, Htr2a, Htr2b, Htr2c, Hycc1, Hycc2, Idh1, Idi1, Idi2, Impa1, Impa2, Inpp1, Inpp4a, Inpp4b, Inpp5a, Inpp5b, Inpp5d, Inpp5e, Inpp5f, Inpp5j, Inpp5k, Inppl1, Ip6k1, Ip6k2, Ip6k3,
Ipmk, Isyna1, Itpka, Itpkb, Itpkc, Kat5, Kdsr, Lcat, Lclat1, Ldlr, Lipc, Liph, Lipi, Lpcat1, Lpcat2, Lpcat2b, Lpcat3, Lpcat4, Lpgat1, Lpin1, Lrat, Lyst, Mboat1, Mboat2, Mboat7,
Mecp2, Mfsd2a, Mppe1, Mtm1, Mtmr1, Mtmr2, Mtmr3, Mtmr4, Mtmr6, Mtmr7, Mtmr9, Mvd, Mvk, Naaa, Napepld, Nkx2-1, Nr1h2, Nr1h3, Nr1h4, Nus1, Oc90, Ocrl, Osbp, Pcsk9, Pcx,
Pcyt1a, Pcyt1b, Pcyt2, Pdgfa, Pdgfb, Pemt, Pgap1, Pgap2, Pgap3, Pgap4, Pgp, Pgs1, Phb2, Pi4k2a, Pi4k2b, Pi4ka, Pi4kb, Piga, Pigb, Pigc, Pigf, Pigg, Pigh, Pigk, Pigl,
Pigm, Pign, Pigo, Pigp, Pigq, Pigs, Pigt, Pigu, Pigv, Pigw, Pigx, Pigyl, Pigz, Pik3c2a, Pik3c2b, Pik3c2g, Pik3c3, Pik3ca, Pik3cb, Pik3cd, Pik3cg, Pik3r1, Pik3r4, Pik3r5, Pikfyve,
Pip4k2a, Pip4k2b, Pip4k2c, Pip4p1, Pip4p2, Pip5k1a, Pip5k1b, Pip5k1c, Pip5kl1, Pisd, Pitpnc1, Pitpnm1, Pitpnm2, Pla2g10, Pla2g12a, Pla2g12b, Pla2g15, Pla2g1b, Pla2g2c, Pla2g2d, Pla2g2e, Pla2g2f, Pla2g3, Pla2g4a, Pla2g4b,
Pla2g4c, Pla2g4d, Pla2g4e, Pla2g4f, Pla2g5, Pla2g6, Pla2g7, Plaat1, Plaat3, Plaat5, Plb1, Plcb1, Plcb2, Plcb3, Plcd1, Plcd4, Plce1, Plcg1, Plcg2, Plch1, Plch2, Plcl1, Plcl2, Pld1, Pld2,
Pld6, Plpp1, Plpp2, Plpp3, Plpp4, Plpp5, Plpp6, Plppr1, Plppr2, Plppr3, Plppr4, Plppr5, Plscr1, Pmvk, Pnliprp2, Pnpla3, Pnpla6, Pnpla7, Pnpla8, Pon1, Ppard, Prdx6, Prdx6b, Prkaa1, Prkaa2,
Prkcd, Proca1, Psap, Ptdss1, Ptdss2, Pten, Ptpmt1, Ptprq, Pyurf, Rab38, Sacm1l, Samd8, Scarb1, Scp2, Selenoi, Serac1, Serinc1, Serinc2, Serinc5, Sgms1, Sgms2, Sgpp1, Sh3glb1, Sh3yl1, Slc30a5,
Smg1, Smpd1, Smpd2, Smpd3, Smpd4, Smpd5, Smpdl3b, Snca, Spata18, Sphk2, Sptlc1, Sptlc2, Sptssa, Srd5a3, Stard7, Synj1, Synj2, Tafazzin, Tamm41, Tmem150a, Tmem38b, Tnfaip8l3, Ttc7, Ttc7b, Ube3c,
Uvrag, Vac14, Vapa, Zranb1
